# PMC4528086-elife08007s002.xlsx-Up genes-Supplementary Table 2

Organism: Homo sapiens
Source: Enrichr library Rummagene signatures
Set type: gene sets mined from supplementary tables of open-access papers
Resource: https://rummagene.com/

Labelled up (103):
- ADD2 (adducin 2)
- APBA2 (amyloid beta precursor protein binding family A member 2)
- AURKB (aurora kinase B)
- BIRC5 (baculoviral IAP repeat containing 5)
- BST2 (bone marrow stromal cell antigen 2)
- CCL11 (C-C motif chemokine ligand 11)
- CCL13 (C-C motif chemokine ligand 13)
- CCL8 (C-C motif chemokine ligand 8)
- CDC20 (cell division cycle 20)
- CDC45 (cell division cycle 45)
- CDH18 (cadherin 18)
- CEACAM1 (CEA cell adhesion molecule 1)
- CEACAM5 (CEA cell adhesion molecule 5)
- CEACAM6 (CEA cell adhesion molecule 6)
- CEACAM7 (CEA cell adhesion molecule 7)
- CENPM (centromere protein M)
- CGB1 (chorionic gonadotropin subunit beta 1)
- CGB2 (chorionic gonadotropin subunit beta 2)
- CGB3 (chorionic gonadotropin subunit beta 3)
- CGB5 (chorionic gonadotropin subunit beta 5)
- CGB7 (chorionic gonadotropin subunit beta 7)
- CGB8 (chorionic gonadotropin subunit beta 8)
- COL8A1 (collagen type VIII alpha 1 chain)
- CXCL1 (C-X-C motif chemokine ligand 1)
- CXCL2 (C-X-C motif chemokine ligand 2)
- CXCL3 (C-X-C motif chemokine ligand 3)
- CXCL5 (C-X-C motif chemokine ligand 5)
- CXCL6 (C-X-C motif chemokine ligand 6)
- DES (desmin)
- DNER (delta/notch like EGF repeat containing)
- ELFN2 (extracellular leucine rich repeat and fibronectin type III domain containing 2)
- EXO1 (exonuclease 1)
- FABP5 (fatty acid binding protein 5)
- FABP5P3 (fatty acid binding protein 5 pseudogene 3)
- FCRLA (Fc receptor like A)
- FGL2 (fibrinogen like 2)
- GAL (galanin and GMAP prepropeptide)
- GDF10 (growth differentiation factor 10)
- GINS2 (GINS complex subunit 2)
- GPAT2 (glycerol-3-phosphate acyltransferase 2, mitochondrial)
- GSTM1 (glutathione S-transferase mu 1)
- GSTM5 (glutathione S-transferase mu 5)
- GSTT1 (glutathione S-transferase theta 1)
- HCLS1 (hematopoietic cell-specific Lyn substrate 1)
- HHIP (hedgehog interacting protein)
- HMMR (hyaluronan mediated motility receptor)
- HRCT1 (histidine rich carboxyl terminus 1)
- ID1 (inhibitor of DNA binding 1)
- IFI44L (interferon induced protein 44 like)
- IGF2BP1 (insulin like growth factor 2 mRNA binding protein 1)
- IL1B (interleukin 1 beta)
- IL33 (interleukin 33)
- ISG15 (ISG15 ubiquitin like modifier)
- KCNF1 (potassium voltage-gated channel modifier subfamily F member 1)
- KRT14 (keratin 14)
- KRT16 (keratin 16)
- KRT19 (keratin 19)
- LHB (luteinizing hormone subunit beta)
- LXN (latexin)
- MALL (mal, T cell differentiation protein like)
- MMP10 (matrix metallopeptidase 10)
- MMP12 (matrix metallopeptidase 12)
- MT1X (metallothionein 1X)
- MT2A (metallothionein 2A)
- MYBL2 (MYB proto-oncogene like 2)
- NOS3 (nitric oxide synthase 3)
- OASL (2'-5'-oligoadenylate synthetase like)
- PARD6B (par-6 family cell polarity regulator beta)
- PAX9 (paired box 9)
- PCLAF (PCNA clamp associated factor)
- PI16 (peptidase inhibitor 16)
- PIMREG (PICALM interacting mitotic regulator)
- PLCXD3 (phosphatidylinositol specific phospholipase C X domain containing 3)
- PPP1R14C (protein phosphatase 1 regulatory inhibitor subunit 14C)
- PRG4 (proteoglycan 4)
- PSG1 (pregnancy specific beta-1-glycoprotein 1)
- PSG3 (pregnancy specific beta-1-glycoprotein 3)
- PSG4 (pregnancy specific beta-1-glycoprotein 4)
- PSG6 (pregnancy specific beta-1-glycoprotein 6)
- PSG7 (pregnancy specific beta-1-glycoprotein 7)
- PSG8 (pregnancy specific beta-1-glycoprotein 8)
- PSG9 (pregnancy specific beta-1-glycoprotein 9)
- PTPRN (protein tyrosine phosphatase receptor type N)
- PTTG1 (PTTG1 regulator of sister chromatid separation, securin)
- PTTG2 (pituitary tumor-transforming 2)
- PTTG3P (pituitary tumor-transforming 3, pseudogene)
- RASIP1 (Ras interacting protein 1)
- RELN (reelin)
- RSAD2 (radical S-adenosyl methionine domain containing 2)
- SHISA2 (shisa family member 2)
- SKA1 (spindle and kinetochore associated complex subunit 1)
- SKA3 (spindle and kinetochore associated complex subunit 3)
- SLC35F1 (solute carrier family 35 member F1)
- SPC24 (SPC24 component of NDC80 kinetochore complex)
- TENM3 (teneurin transmembrane protein 3)
- TGM2 (transglutaminase 2)
- THBD (thrombomodulin)
- TK1 (thymidine kinase 1)
- TM4SF1 (transmembrane 4 L six family member 1)
- TRH (thyrotropin releasing hormone)
- UBE2C (ubiquitin conjugating enzyme E2 C)
- VAT1L (vesicle amine transport 1 like)
- ZNF280B (zinc finger protein 280B)

Study: PMC4528086
